Organism: Candida parapsilosis CDC317
Source: Gene Ontology annotations
Aspect: molecular function
Evidence codes: IEA electronic annotation

Genes annotated directly (3):
- CPAR2_102250 (uncharacterized protein): enables, IEA
- CPAR2_213130 (m-AAA protease subunit): enables, IEA
- AFG3 (AAA family ATPase): enables, IEA

GO term: ATP-dependent peptidase activity
Catalysis of the hydrolysis of peptide bonds, driven by ATP hydrolysis.
Identifier: GO:0004176
Parent terms: is a peptidase activity; is a ATP-dependent activity
